# PMC6137199 F6

Organism: Homo sapiens
Source: Enrichr library PFOCR Pathways 2023
Set type: genes read from a pathway figure of a published paper
Resource: https://pfocr.wikipathways.org/

Genes (49):
- ICAM2 (intercellular adhesion molecule 2)
- SMAD4 (SMAD family member 4)
- TRAF1 (TNF receptor associated factor 1)
- OSMR (oncostatin M receptor)
- ABCC1 (ATP binding cassette subfamily C member 1 (ABCC1 blood group))
- IRAK3 (interleukin 1 receptor associated kinase 3)
- ITPA (inosine triphosphatase)
- KLF3 (KLF transcription factor 3)
- OSCAR (osteoclast associated Ig-like receptor)
- PTAFR (platelet activating factor receptor)
- TAB1 (TGF-beta activated kinase 1 (MAP3K7) binding protein 1)
- CXCL13 (C-X-C motif chemokine ligand 13)
- GALNS (galactosamine (N-acetyl)-6-sulfatase)
- TSLP (thymic stromal lymphopoietin)
- FES (FES proto-oncogene, tyrosine kinase)
- CTLA4 (cytotoxic T-lymphocyte associated protein 4)
- SOCS4 (suppressor of cytokine signaling 4)
- ULBP1 (UL16 binding protein 1)
- PTPRO (protein tyrosine phosphatase receptor type O)
- KIT (KIT proto-oncogene, receptor tyrosine kinase)
- IL2 (interleukin 2)
- MAPK12 (mitogen-activated protein kinase 12)
- FOS (Fos proto-oncogene, AP-1 transcription factor subunit)
- FPR2 (formyl peptide receptor 2)
- CYLD (CYLD lysine 63 deubiquitinase)
- ITGAX (integrin subunit alpha X)
- CCR2 (C-C motif chemokine receptor 2)
- TNF (tumor necrosis factor)
- ITGAM (integrin subunit alpha M)
- LORICRIN (loricrin cornified envelope precursor protein)
- KLF4 (KLF transcription factor 4)
- ICOS (inducible T cell costimulator)
- PTGS2 (prostaglandin-endoperoxide synthase 2)
- MAPK14 (mitogen-activated protein kinase 14)
- TICAM2 (TIR domain containing adaptor molecule 2)
- SULF2 (sulfatase 2)
- ITGAL (integrin subunit alpha L)
- LIFR (LIF receptor subunit alpha)
- JAK3 (Janus kinase 3)
- PPARG (peroxisome proliferator activated receptor gamma)
- CD6 (CD6 molecule)
- IL10 (interleukin 10)
- RNF216 (ring finger protein 216)
- SOCS6 (suppressor of cytokine signaling 6)
- PTGFR (prostaglandin F receptor)
- F7 (coagulation factor VII)
- OSM (oncostatin M)
- VEGFA (vascular endothelial growth factor A)
- CRP (C-reactive protein)

Study: PMC6137199
